OE19
Homo sapiens, Harmonizome dataset GDSC Cell Line Gene Expression Profiles

Set type: cell line
Association: gene-cell line associations by differential expression of gene across cell lines
Measurement: gene expression by microarray

High expression (297):
AFG3L2 NDUFV2 P3H4 PRKAG1 CEP76 ITPKA GFPT1 PRSS3 DSTN PIP5K1B SHB GTPBP2 FUT2 E2F4 ANXA10 GRB7 JUP SNU13 MRPS18A CTSE VAPA COA4 GPX2 SPTBN1 ALDH3A1
MYH4 PSMG2 MGC4859 PGC MRPS10 SRF FAM120A PTPN2 SEH1L MAPKAP1 GNPAT ARF1 IFNA10 COPB1 CALCOCO2 PTPRH SURF2 OR12D2 NDUFC1 LGALS4 POF1B TST CLDN18 ATP5F1C LCE2B
UBR2 IARS1 SYTL2 BYSL SAP18 POLR1C TRAPPC6A CEMIP2 RETSAT MAPKAPK5 IDH1 MRPL58 MGST2 VEGFA SNRPB2 TFF1 ZNF318 TRAPPC8 FCN3 RAP1GAP SLC28A3 THOC7 YIPF3 CDC5L KRTAP5-9
CAPN5 TTC19 UQCRFS1 ERBB2 CHMP2B SLC44A4 YWHAZ F5 ABCE1 XRCC6 EPB41L4B THAP12 NAA15 HIGD1B CEP41 NEBL NCBP1 ETHE1 SCYL3 ZFAND1 MAD2L1BP CEACAM6 CLCN3 SUCLA2 PARP4
PGAP3 SLC15A1 ARMCX5 LONRF3 TJAP1 KRTAP5-8 KALRN BICRAL PLA2G2A PSMD5 CYP4F12 GAREM1 EIF3J PLS1 RBCK1 MC5R RIOK3 SLK PAAF1 PIWIL1 CEACAM5 GAST CCK CYP3A5 ETFB
AQP5 RBX1 MRPL40 TOMM70 CALM2 AKR1B10 USP3 IMPA2 PCSK6 SULT1B1 ANKMY2 ST3GAL1 ITPKC PAK1 SULT1E1 AIMP1 ZBTB11 AHR MPPE1 SERPINA7 ABLIM1 WWP1 TMPRSS4 CORO2A MAK16
MUC5AC SUCLG2 CYP4F3 PRMT3 TP53I11 MKKS SLC24A1 CEBPG SLC1A5 SLC7A1 HDHD3 CD164 TAS2R9 SACK1E MICALL2 MTX2 RAB40B FN3K SPINK1 ARPC5L PRSS3P2 SUCLG1 OR1A1 MTERF3 NAA35
UGP2 RALGPS1 LCN2 EIF6 SPINK4 PPP3CA B3GNT3 VILL ITGA6 CHAC1 TSPAN8 GTF3A IAPP CLPX TFF2 SLCO2B1 GMDS MEA1 CYP3A7 ZNF75D C4BPB BAIAP2L2 CDH22 RSPH6A AKAP11
DCAF8 SLC5A1 RALBP1 PSAT1 AP4E1 DEPTOR BLVRB CARMIL1 CXCR3 ZXDC ACO2 AREG EDF1 SNTB1 CEACAM4 EFNB2 USO1 OSBPL7 AQR TRAK1 ALPI LMO7 KCNQ1 PDE6H FKBP6
SLC20A2 HUNK TMEM63A PCSK7 MRPL15 NDUFA8 CPNE3 TESC CYP2C18 ADAP1 S100A10 TFB2M CYC1 VASP B3GALT5 ABO RNF32 EIF1 CDC42BPA AIPL1 NCOR1 ERP44 CPD SCGB1D1 KCNIP1
RND1 EEIG1 CYP4F2 ALDH1B1 SHOX APOBEC1 AGR2 INTS8 UQCR10 SLC39A4 MRPL24 CD2AP TTC12 KRT16 PPP4R1 PNPO SECISBP2 GPR21 GSR MLXIPL UCHL3 NAT1 DSG2 LRCH1 SH2D4A
NIT2 ASNS S100A14 CANT1 PICALM TM6SF2 MIA2 BACE2 PSMA1 POLD4 CCT8L2 EPS8L3 SULT2B1 PTK6 GCLC ZNF706 SLC9A2 CBLC FAM153A RAB6A RNF39 FCGR3B

Low expression (287):
ING2, RNF111, SMAD2, SLC38A2, ADH5, ERCC3, CYLC1, GSTA1, TWF1, TBCA, GTF3C1, RASA1, DNAJC8, CSRP2, KIF2A, MCRS1, RAD17, POMGNT1, TUBB, ABCD4, MPHOSPH9, CDK2, SCAF11, SIRT6, NDST2,
CETN3, PRMT7, MARCHF6, BNIP2, KNTC1, EPB41L5, RBBP7, PLPP1, STX2, RTN4, LMAN2L, EHMT2, PJA2, SLC38A1, CHAF1B, NNT, IER3IP1, BLMH, PSIP1, EIF2AK2, SPATS2, ACLY, PRKCSH, RBMS2, RECQL,
KCTD7, RGL2, SCAMP1, MDC1, PLEKHM2, TSPYL4, MRPS6, DEGS1, RFX5, SLC66A2, UBE2D2, EDC4, MYO5A, TMUB2, SSX2IP, VWA5A, MCOLN1, COQ6, CLASP1, CDT1, MYL6B, GNB5, UBQLN2, BAG2, PABPN1,
ABHD17A, ANKRD13C-DT, UBE2B, DENND5A, CEP70, SACS, LSM2, COQ7, KCNN1, SMURF2, DDX24, WBP11, CCP110, BDH2, TNPO1, NEIL3, GNAS, ORC1, MYO9A, TUBB6, TAF1C, PKIG, RFC5, ABI2, TNPO2,
ZNF271P, CLN3, GNB1L, PDE12, ZSWIM8, HSD17B6, BEX3, MANEA, CYTH2, BCKDK, DCLRE1B, DSC3, HDAC3, BTG2, CBX5, WDHD1, TRIP13, HAMP, USP13, TAF1B, FEN1, NUDT1, TIGD6, COMMD4, ZMYM3,
HMGN3, PI4K2A, UBE3B, WDR19, SF3A3, KRT31, CBX1, MON2, NUP153, HSF2, SEPTIN6, LSS, HSPB8, NUP37, DHX8, WDR33, RNASEH2A, RIGI, WIPF1, GABARAP, TRPV1, ATG14, TRPC1, COG4, SAC3D1,
TMSB15A, FOLR1, BAZ2B, KHDRBS1, IFT140, THOP1, CHPF2, PTPRA, FRMD4A, AP3S1, DNMT1, NUP107, CR1, PHF20, DROSHA, YLPM1, TPM2, SLC26A2, MNAT1, ZFP69B, PASK, RAB29, JMJD1C, SPIDR, NLE1,
LCMT1, DVL2, PPWD1, APEX2, ESD, ARHGAP17, COMMD9, PTCD2, HNRNPUL2, VAMP2, CCNG1, ANKLE2, CRYBG1, CTNS, SLC39A6, HARS2, PLAT, OPRM1, LDB1, FAHD2A, DDB1, STAT1, CDC7, CERT1, GJA1,
IVD, YARS2, SKP2, MAP3K12, RANBP6, TBC1D2B, BRD9, BTN3A1, GM2A, KIF3C, CEP250, MCM6, CBR3, PTBP2, SFPQ, NAP1L1, ITGB3BP, OXCT1, CARHSP1, PLCL2, CNP, H1-4, ARL15, GTF2A2, PELO,
ELL, TM6SF1, FXYD2, TXLNA, SLC35E3, NEK1, NCAPH2, ZNF174, WASF1, HEXIM1, UBE2L6, RABEP1, RBM15, ORC6, MAP3K4, PFAS, GEMIN8, ETNK2, CHD1, PYGL, CEP170, CCDC85B, PRKD3, CYB5R3, CEL,
GATB, IFIT1, VAX2, MT1G, USP11, CDK7, BTN3A2, LRTOMT, CSNK1G2, ELP6, PRCP, ELOVL5, GET3, MX1, LIMK1, ITGA10, VKORC1, PARP8, TPST1, MDM4, RABGGTA, ZNF93, RPA1, PAPSS1, GALT,
TP53BP1, IFT57, RFWD3, MCUB, NLGN1, SLC11A2, RPL23AP7, DOK2, CIAO1, APH1B, SLC4A7, RGS12
